Organism: Danio rerio
Source: Alliance of Genome Resources disease annotations
Evidence codes: IEA electronic annotation

Associated genes (2):
- chchd10 (coiled-coil-helix-coiled-coil-helix domain containing 10): implicated via orthology, IEA based on Chchd2 (Dme)
- chchd2 (coiled-coil-helix-coiled-coil-helix domain containing 2): implicated via orthology, IEA based on CHCHD2 (Hsa), Chchd2 (Dme)

Disease: Parkinson's disease 22
A late onset Parkinson's disease that has material basis in autosomal dominant inheritance of heterozygous mutation in the CHCHD2 gene, which encodes coiled-coil-helix-coiled-coil-helix domain containing protein 2, on chromosome 7p11.2.
Identifier: DOID:0080504
Synonyms: autosomal dominant Parkinson's disease 22; CHCHD2-RELATED CONDITION; PARK22; Parkinson disease 22, autosomal dominant
Parent terms: is a autosomal dominant disease; is a late onset Parkinson's disease
